# MAP3K4 (mitogen-activated protein kinase kinase kinase 4)

Organism: Homo sapiens
Source: KEA3, mentha library
Content: binding partners from mentha

Interacting proteins (51):
ACTBL2, ALK, ANXA2, AP4E1, AXIN1, BAG3, BAG6, BTK, CDC42, CHUK, CNTRL, CNTROB, FLNB, GADD45A, GADD45B, GADD45G, GOLT1B, GSK3B, HNRNPD, INTS14, KIF21A, KIF23, KIF7, MAP2K1, MAP2K3,
MAP2K4, MAP2K6, MAP2K7, MAP3K4, MAPK13, MAPK8, NEDD1, POLR2F, PTK2B, PTPN6, RAC1, RAP1B, RIPK2, SGTB, SH3KBP1, SIGLECL1, SORT1, SPATA1, SRPRA, SYNCRIP, TPR, TRAF4, UBC, USF1, YWHAZ,
ZFP36
